Relations of Homo sapiens SAXO5 in curated interaction databases, through Pathway Commons

SAXO5 interacts with ANKFY1 (IntAct/BioGRID) [PMID 28514442, 33961781]; ARMC7 (IntAct/BioGRID) [PMID 32296183]; BRCA2 (IntAct/BioGRID) [PMID 28514442, 33961781]; CADPS2 (IntAct/BioGRID) [PMID 28514442, 33961781]; CYSRT1 (IntAct/BioGRID) [PMID 32296183]; FAM83H (IntAct/BioGRID) [PMID 28514442, 33961781]; FGFR1 (IntAct/BioGRID) [PMID 28514442]; HAPLN3 (IntAct/BioGRID) [PMID 28514442, 33961781]; HSPA2 (BioGRID) [PMID 33961781]; HSPA8 (IntAct/BioGRID) [PMID 28514442]; KLHL23 (IntAct/BioGRID) [PMID 28514442]; KRTAP6-3 (BioGRID) [PMID 32296183]; LONP1 (IntAct/BioGRID) [PMID 28514442, 33961781]; NEK6 (IntAct/BioGRID) [PMID 32296183]; PPP2R2D (IntAct/BioGRID) [PMID 28514442, 33961781]; PTPRD (IntAct/BioGRID) [PMID 28514442]; TARBP1 (IntAct/BioGRID) [PMID 28514442]; TEKT3 (IntAct/BioGRID) [PMID 32296183]; UBR3 (IntAct/BioGRID) [PMID 28514442, 33961781]; WDR47 (IntAct/BioGRID) [PMID 28514442, 33961781].